CNOT3 (CCR4-NOT transcription complex subunit 3) (part 2 of 4)
Homo sapiens, TFLink, small- and large-scale evidence

Targets, continued:
EEF1G, EEF2, EEF2K, EEF2KMT, EEFSEC, EEIG1, EEIG2, EEPD1, EFCAB10, EFCAB11, EFCAB12, EFCAB13, EFCAB14, EFCAB5, EFCAB6, EFCAB7, EFCC1, EFEMP1, EFEMP2, EFHB, EFHC1, EFHC2, EFHD1, EFHD2, EFL1,
EFNA1, EFNA2, EFNA3, EFNA4, EFNA5, EFNB2, EFNB3, EFR3A, EFR3B, EFS, EFTUD2, EGFL6, EGFL7, EGFL8, EGFLAM, EGFR, EGLN2, EGLN3, EGR1, EGR2, EGR3, EGR4, EHBP1, EHBP1L1, EHD1,
EHD2, EHD3, EHD4, EHHADH, EHMT1, EHMT2, EI24, EID1, EID3, EIF1, EIF1AD, EIF1AX, EIF1B, EIF2A, EIF2AK1, EIF2AK2, EIF2AK4, EIF2B1, EIF2B2, EIF2B3, EIF2B4, EIF2B5, EIF2D, EIF2S1, EIF2S2,
EIF2S3, EIF2S3B, EIF3A, EIF3B, EIF3D, EIF3F, EIF3G, EIF3H, EIF3I, EIF3J, EIF3K, EIF3L, EIF3M, EIF4A1, EIF4A2, EIF4A3, EIF4B, EIF4E, EIF4E1B, EIF4E2, EIF4E3, EIF4EBP1, EIF4EBP2, EIF4EBP3, EIF4ENIF1,
EIF4G1, EIF4G2, EIF4G3, EIF4H, EIF5, EIF5A, EIF5A2, EIF5B, EIF6, EIPR1, ELAC1, ELAC2, ELANE, ELAPOR1, ELAPOR2, ELAVL1, ELAVL2, ELAVL3, ELF1, ELF2, ELF3, ELF4, ELFN2, ELK1, ELK3,
ELL, ELL2, ELL3, ELMO1, ELMO3, ELMOD1, ELMOD2, ELMOD3, ELN, ELOA, ELOA2, ELOB, ELOC, ELOF1, ELOVL1, ELOVL2, ELOVL3, ELOVL4, ELOVL7, ELP1, ELP2, ELP4, ELP5, ELP6, EMB,
EMC1, EMC10, EMC2, EMC3, EMC4, EMC6, EMC7, EMC8, EMC9, EMD, EME1, EME2, EMG1, EMID1, EMILIN1, EMILIN2, EMILIN3, EML1, EML2, EML3, EML4, EML5, EML6, EMP2, EMP3,
EMSY, EMX1, EMX2, EN1, EN2, ENAH, ENC1, ENDOD1, ENDOG, ENDOV, ENG, ENGASE, ENHO, ENKD1, ENKUR, ENO1, ENO2, ENO3, ENO4, ENOPH1, ENOSF1, ENOX1, ENOX2, ENPP1, ENPP2,
ENPP3, ENPP4, ENPP5, ENPP7, ENTPD2, ENTPD3, ENTPD4, ENTPD5, ENTPD6, ENTPD7, ENTPD8, ENTR1, ENTREP2, ENTREP3, ENY2, EOGT, EOLA1, EOLA2, EOMES, EP300, EP400, EP400P1, EPAS1, EPB41, EPB41L1,
EPB41L2, EPB41L3, EPB41L4A, EPB41L4B, EPB41L5, EPC1, EPC2, EPCAM, EPDR1, EPG5, EPHA1, EPHA10, EPHA2, EPHA3, EPHA4, EPHA5, EPHA6, EPHA7, EPHB1, EPHB2, EPHB3, EPHB4, EPHB6, EPHX1, EPHX2,
EPHX3, EPHX4, EPM2A, EPM2AIP1, EPN1, EPN2, EPN3, EPO, EPOR, EPPK1, EPRS1, EPS15, EPS15L1, EPS8, EPS8L1, EPS8L2, EPS8L3, EPSTI1, ERAL1, ERAP1, ERAS, ERBB2, ERBB3, ERBB4, ERBIN,
ERC1, ERC2, ERCC1, ERCC2, ERCC3, ERCC4, ERCC5, ERCC6, ERCC6L, ERCC6L2, ERCC8, EREG, ERF, ERFE, ERG, ERG28, ERGIC1, ERGIC3, ERI1, ERI2, ERI3, ERICH1, ERICH3, ERICH4, ERICH5,
ERICH6, ERICH6B, ERLEC1, ERLIN1, ERLIN2, ERLN, ERMAP, ERMARD, ERMP1, ERN1, ERN2, ERO1A, ERO1B, ERP29, ERP44, ERRFI1, ERVK3-1, ERVMER34-1, ESAM, ESCO1, ESCO2, ESD, ESF1, ESPL1, ESPN,
ESPNL, ESR1, ESR2, ESRP1, ESRP2, ESRRA, ESRRB, ESRRG, ESS2, ESYT1, ESYT2, ESYT3, ETAA1, ETF1, ETFA, ETFB, ETFBKMT, ETFDH, ETFRF1, ETHE1, ETNK1, ETNK2, ETNPPL, ETS1, ETS2,
ETV1, ETV2, ETV3, ETV4, ETV5, ETV6, ETV7, EVA1A, EVA1B, EVA1C, EVC, EVC2, EVI5, EVI5L, EVL, EVPL, EVPLL, EVX1, EWSR1, EXD1, EXD2, EXD3, EXO1, EXO5, EXOC1,
EXOC1L, EXOC2, EXOC3, EXOC3L2, EXOC3L4, EXOC5, EXOC6, EXOC6B, EXOC7, EXOC8, EXOG, EXOSC1, EXOSC10, EXOSC2, EXOSC3, EXOSC4, EXOSC5, EXOSC6, EXOSC7, EXOSC8, EXOSC9, EXT1, EXT2, EXTL1, EXTL2,
EXTL3, EYA1, EYA2, EYA3, EYA4, EZH1, EZH2, EZR, F11R, F12, F2, F2R, F2RL1, F2RL3, F3, F7, F8, FA2H, FAABTP, FAAH, FAAP100, FAAP20, FAAP24, FABP3, FABP5,
FADD, FADS1, FADS2, FADS3, FADS6, FAF1, FAF2, FAH, FAHD1, FAHD2A, FAHD2B, FAIM, FAIM2, FAM107A, FAM107B, FAM110A, FAM110B, FAM110C, FAM111A, FAM111B, FAM114A1, FAM114A2, FAM117A, FAM117B, FAM120A,
FAM120A2P, FAM120AOS, FAM120B, FAM120C, FAM124A, FAM131A, FAM131B, FAM131C, FAM133A, FAM133B, FAM135A, FAM135B, FAM13B, FAM13C, FAM149A, FAM149B1, FAM151B, FAM161A, FAM161B, FAM162A, FAM163B, FAM167A, FAM168A, FAM168B, FAM169A,
FAM171A1, FAM171A2, FAM171B, FAM174A, FAM174B, FAM174C, FAM177A1, FAM178B, FAM181A, FAM181B, FAM182B, FAM184A, FAM184B, FAM185A, FAM186B, FAM187A, FAM193A, FAM193B, FAM199X, FAM204A, FAM20A, FAM20B, FAM20C, FAM216A, FAM217A,
FAM217B, FAM218A, FAM219A, FAM219B, FAM220A, FAM221A, FAM221B, FAM222A, FAM222B, FAM227A, FAM227B, FAM228A, FAM228B, FAM229A, FAM229B, FAM234A, FAM234B, FAM237A, FAM237B, FAM240B, FAM240C, FAM241A, FAM241B, FAM24B, FAM3A,
FAM3B, FAM3C, FAM43A, FAM47E, FAM50A, FAM50B, FAM53A, FAM53B, FAM53C, FAM76A, FAM76B, FAM78A, FAM78B, FAM81A, FAM86B1, FAM86B2, FAM86C1P, FAM89A, FAM89B, FAM8A1, FAM90A1, FAM91A1, FAM9B, FAM9C, FAN1,
FANCA, FANCB, FANCC, FANCD2, FANCD2OS, FANCE, FANCG, FANCI, FANCL, FANCM, FANK1, FAR1, FAR2, FARP1, FARP2, FARS2, FARSA, FARSB, FAS, FASN, FASTK, FASTKD2, FASTKD3, FASTKD4, FASTKD5,
FAT1, FAT3, FAT4, FAU, FAXC, FBF1, FBH1, FBL, FBLIM1, FBLN1, FBLN2, FBLN5, FBLN7, FBN1, FBN2, FBN3, FBP1, FBRS, FBRSL1, FBXL12, FBXL13, FBXL14, FBXL15, FBXL16, FBXL17,
FBXL18, FBXL19, FBXL2, FBXL20, FBXL3, FBXL4, FBXL5, FBXL6, FBXL7, FBXL8, FBXL9P, FBXO10, FBXO11, FBXO15, FBXO17, FBXO2, FBXO21, FBXO22, FBXO24, FBXO25, FBXO27, FBXO28, FBXO3, FBXO30, FBXO31,
FBXO32, FBXO33, FBXO34, FBXO36, FBXO38, FBXO39, FBXO4, FBXO41, FBXO42, FBXO43, FBXO44, FBXO45, FBXO46, FBXO48, FBXO5, FBXO6, FBXO7, FBXO8, FBXO9, FBXW11, FBXW2, FBXW4, FBXW5, FBXW7, FBXW8,
FCGRT, FCHO1, FCHO2, FCHSD1, FCHSD2, FCMR, FCRLB, FCSK, FDFT1, FDPS, FDX2, FDXR, FECH, FEM1B, FEM1C, FEN1, FER, FER1L5, FERD3L, FERMT1, FERMT2, FERMT3, FES, FEV, FEZ1,
FEZF1, FEZF2, FFAR4, FGD1, FGD2, FGD3, FGD4, FGD5, FGD6, FGF10, FGF11, FGF12, FGF13, FGF14, FGF17, FGF18, FGF19, FGF2, FGF20, FGF22, FGF3, FGF4, FGF5, FGF8, FGF9,
FGFR1, FGFR1OP2, FGFR2, FGFR3, FGFR4, FGFRL1, FGGY, FGR, FH, FHAD1, FHDC1, FHIP1A, FHIP1B, FHIP2A, FHIP2B, FHIT, FHL1, FHL2, FHL3, FHOD1, FHOD3, FIBCD1, FIBP, FICD, FIG4,
FIGLA, FIGN, FIGNL1, FILIP1L, FIP1L1, FIRRM, FIS1, FITM1, FITM2, FIZ1, FJX1, FKBP10, FKBP11, FKBP15, FKBP1A, FKBP1B, FKBP1C, FKBP2, FKBP3, FKBP4, FKBP5, FKBP6, FKBP7, FKBP8, FKBP9,
FKBPL, FKRP, FKTN, FLCN, FLI1, FLII, FLNA, FLNB, FLNC, FLOT1, FLOT2, FLRT2, FLT1, FLT3, FLT3LG, FLT4, FLVCR1, FLVCR2, FLYWCH1, FLYWCH2, FMC1, FMN1, FMN2, FMNL1, FMNL2,
FMNL3, FMO1, FMO5, FMR1, FMR1NB, FN1, FN3K, FN3KRP, FNBP1, FNBP1L, FNBP4, FNDC10, FNDC11, FNDC3A, FNDC3B, FNDC4, FNDC5, FNIP1, FNIP2, FNTA, FNTB, FOCAD, FOLH1, FOLR3, FOS,
FOSB, FOSL1, FOSL2, FOXA1, FOXA2, FOXA3, FOXC1, FOXC2, FOXD1, FOXD3, FOXE1, FOXF1, FOXF2, FOXG1, FOXH1, FOXI1, FOXI2, FOXI3, FOXJ1, FOXJ2, FOXJ3, FOXK1, FOXK2, FOXL1, FOXL2,
FOXL2NB, FOXL3, FOXM1, FOXN1, FOXN2, FOXN3, FOXN4, FOXO1, FOXO3, FOXO6, FOXP1, FOXP2, FOXP4, FOXQ1, FOXR1, FOXRED1, FOXRED2, FPGS, FPGT, FRA10AC1, FRAS1, FRAT1, FRAT2, FREM2, FREM3,
FREY1, FRG1, FRMD1, FRMD3, FRMD4A, FRMD4B, FRMD5, FRMD6, FRMD8, FRMPD1, FRMPD4, FRRS1L, FRS2, FRS3, FRY, FRZB, FSAF1, FSCN1, FSCN2, FSD1, FSD1L, FSIP1, FSIP2, FST, FSTL1,
FSTL3, FSTL4, FTCD, FTCDNL1, FTH1, FTHL17, FTL, FTMT, FTO, FTSJ1, FTSJ3, FUBP1, FUBP3, FUCA1, FUCA2, FUNDC2, FUOM, FURIN, FUS, FUT4, FUT6, FUT8, FUT9, FUZ, FXN,
FXR1, FXR2, FXYD1, FXYD2, FXYD3, FXYD4, FXYD5, FXYD6, FXYD7, FYB2, FYCO1, FYN, FYRD1, FYTTD1, FZD1, FZD3, FZD4, FZD5, FZD6, FZD7, FZD8, FZD9, FZR1, G0S2, G2E3,
G3BP1, G3BP2, G6PC3, G6PD, GAA, GAB1, GAB2, GAB3, GAB4, GABARAP, GABARAPL1, GABARAPL2, GABBR1, GABBR2, GABPA, GABPB1, GABPB2, GABRA1, GABRA2, GABRA4, GABRA5, GABRA6, GABRB1, GABRB2, GABRB3,
GABRD, GABRE, GABRG3, GABRQ, GAD1, GAD2, GADD45A, GADD45B, GADD45G, GADD45GIP1, GADL1, GAK, GAL, GAL3ST1, GAL3ST2, GAL3ST3, GALC, GALE, GALK1, GALK2, GALNS, GALNT1, GALNT10, GALNT11, GALNT12,
GALNT13, GALNT14, GALNT16, GALNT17, GALNT18, GALNT2, GALNT3, GALNT4, GALNT6, GALNT7, GALNT8, GALNT9, GALNTL6, GALR1, GALR2, GALT, GAMT, GAN, GANAB, GAPDH, GAPVD1, GAR1, GAREM1, GAREM2, GARIN5A,
GARIN5B, GARNL3, GARRE1, GARS1, GART, GAS1, GAS2, GAS2L1, GAS2L2, GAS2L3, GAS6, GAS7, GASK1A, GASK1B, GATA2, GATA3, GATA4, GATA5, GATA6, GATAD2A, GATAD2B, GATB, GATC, GATD1, GATM,
GBA1, GBA2, GBF1, GBGT1, GBP5, GBX1, GBX2, GCA, GCAT, GCC1, GCC2, GCDH, GCFC2, GCGR, GCH1, GCHFR, GCK, GCLC, GCLM, GCN1, GCNA, GCNT1, GCNT2, GCSAML, GCSH,
GDA, GDAP1, GDAP1L1, GDAP2, GDE1, GDF1, GDF10, GDF11, GDF15, GDF5, GDF6, GDF7, GDF9, GDI1, GDI2, GDNF, GDPD1, GDPD3, GDPD4, GDPD5, GDPGP1, GEM, GEMIN2, GEMIN4, GEMIN5,
GEMIN6, GEMIN7, GEMIN8, GEN1, GET1, GET4, GFAP, GFER, GFI1, GFI1B, GFM1, GFM2, GFOD1, GFOD2, GFPT1, GFPT2, GFRA1, GFRA2, GFUS, GFY, GGA1, GGA2, GGA3, GGACT, GGCT,
GGCX, GGH, GGN, GGNBP2, GGPS1, GGT1, GGT5, GGT6, GGT7, GHDC, GHR, GHRHR, GHSR, GID4, GID8, GIGYF1, GIGYF2, GIMAP5, GIMAP7, GINM1, GINS1, GINS2, GINS3, GINS4, GIPC1,
GIPC2, GIPC3, GIPR, GIT1, GIT2, GJA3, GJA4, GJB1, GJB2, GJB3, GJB6, GJC1, GJC2, GJC3, GJD2, GJD3, GK, GK2, GK3, GK5, GKAP1, GLB1, GLB1L, GLB1L2, GLCCI1,
GLCE, GLDC, GLDN, GLE1, GLG1, GLI1, GLI2, GLI3, GLI4, GLIPR1L1, GLIPR1L2, GLIPR2, GLIS1, GLIS2, GLIS3, GLMN, GLMP, GLO1, GLOD4, GLOD5, GLP1R, GLRA3, GLRB, GLRX2, GLRX3,
GLRX5, GLS, GLS2, GLT1D1, GLT8D1, GLT8D2, GLTP, GLUD1, GLUD2, GLUL, GLYATL1, GLYCTK, GLYR1, GM2A, GMCL1, GMDS, GMEB1, GMEB2, GMFB, GMFG, GMIP, GML, GMNC, GMNN, GMPPA,
GMPPB, GMPR, GMPS, GNA11, GNA12, GNA13, GNA14, GNA15, GNAI1, GNAI2, GNAL, GNAO1, GNAQ, GNAS, GNAT1, GNAT2, GNAZ, GNB1, GNB1L, GNB2, GNB3, GNB4, GNB5, GNE, GNG10,
GNG12, GNG2, GNG4, GNG5, GNG7, GNGT2, GNL1, GNL2, GNL3, GNL3L, GNLY, GNMT, GNPAT, GNPDA1, GNPDA2, GNPNAT1, GNPTAB, GNPTG, GNS, GOLGA1, GOLGA2, GOLGA3, GOLGA4, GOLGA5, GOLGA6L7,
GOLGA7, GOLGA7B, GOLGA8A, GOLGA8B, GOLGB1, GOLIM4, GOLM1, GOLM2, GOLPH3, GOLT1A, GOLT1B, GON4L, GON7, GOPC, GORAB, GORASP1, GORASP2, GOSR1, GOSR2, GOT1, GOT2, GP6, GPAA1, GPALPP1, GPAM,
GPANK1, GPAT3, GPAT4, GPATCH1, GPATCH11, GPATCH2L, GPATCH8, GPBP1, GPBP1L1, GPC1, GPC2, GPC3, GPC4, GPC5, GPCPD1, GPD1, GPD1L, GPD2, GPER1, GPHN, GPHRA, GPHRB, GPI, GPIHBP1, GPLD1,
GPM6A, GPM6B, GPN1, GPN2, GPN3, GPR107, GPR108, GPR12, GPR132, GPR135, GPR137, GPR137B, GPR137C, GPR139, GPR143, GPR146, GPR153, GPR155, GPR156, GPR157, GPR158, GPR160, GPR161, GPR162, GPR17,
GPR173, GPR176, GPR180, GPR19, GPR21, GPR26, GPR27, GPR3, GPR35, GPR37, GPR37L1, GPR39, GPR4, GPR6, GPR63, GPR68, GPR75, GPR78, GPR83, GPR85, GPRASP1, GPRASP2, GPRASP3, GPRC5A, GPRC5B,
GPRC5C, GPRIN1, GPRIN2, GPRIN3, GPS1, GPS2, GPSM1, GPSM2, GPSM3, GPT2, GPX1, GPX3, GPX4, GRAMD1A, GRAMD1B, GRAMD1C, GRAMD2A, GRAMD2B, GRAMD4, GRB10, GRB14, GRB2, GRB7, GREB1, GREB1L,
GREM1, GREM2, GRHL1, GRHL2, GRHL3, GRHPR, GRIA2, GRIA4, GRID1, GRID2, GRID2IP, GRIFIN, GRIK1, GRIK3, GRIK4, GRIK5, GRIN1, GRIN2A, GRIN2B, GRIN2C, GRIN2D, GRIN3B, GRINA, GRIP2, GRIPAP1,
GRK1, GRK2, GRK3, GRK4, GRK5, GRK6, GRM1, GRM2, GRM3, GRM4, GRM5, GRM6, GRM7, GRM8, GRN, GRP, GRPEL1, GRPEL2, GRSF1, GRTP1, GRWD1, GSAP, GSC2, GSDMA, GSDMD,
GSDME, GSE1, GSG1L, GSK3A, GSK3B, GSKIP, GSN, GSPT1, GSPT2, GSR, GSS, GSTA4, GSTCD, GSTK1, GSTM2, GSTM3, GSTM4, GSTM5, GSTO1, GSTO2, GSTP1, GSTZ1, GSX1, GSX2, GTF2A1,
GTF2A2, GTF2B, GTF2E1, GTF2E2, GTF2F1, GTF2H1, GTF2H2C, GTF2H3, GTF2H4, GTF2H5, GTF2I, GTF2IRD1, GTF2IRD2B, GTF3A, GTF3C1, GTF3C2, GTF3C3, GTF3C4, GTF3C5, GTF3C6, GTPBP1, GTPBP10, GTPBP2, GTPBP3, GTPBP4,
GTPBP6, GTPBP8, GTSE1, GUCA2A, GUCA2B, GUCD1, GUCY1A2, GUCY1B1, GUCY2D, GUK1, GULP1, GUSB, GVQW3, GXYLT1, GXYLT2, GYG1, GYG2, GYPC, GYS1, GZF1, GZMM, H1-0, H1-1, H1-10, H1-2,
H1-4, H1-5, H1-8, H2AC11, H2AC12, H2AC14, H2AC20, H2AC21, H2AC25, H2AC4, H2AC6, H2AC7, H2AJ, H2AX, H2AZ1, H2AZ2, H2BC11, H2BC12, H2BC15, H2BC17, H2BC21, H2BC26, H2BC4, H2BW2, H3-3A,
H3-5, H3C1, H4C1, H6PD, HAAO, HABP4, HACD1, HACD2, HACD3, HACD4, HACE1, HACL1, HACL2, HADH, HADHA, HADHB, HAGH, HAGHL, HAL, HAMP, HAND2, HAP1, HAPLN1, HAPLN2, HAPLN4,
HAPSTR1, HARBI1, HARS1, HARS2, HAS1, HAS2, HAS3, HASPIN, HAT1, HAUS1, HAUS2, HAUS3, HAUS4, HAUS5, HAUS6, HAUS7, HAUS8, HAX1, HBA1, HBEGF, HBM, HBP1, HBS1L, HCCS, HCFC1,
HCFC1R1, HCFC2, HCN1, HCN2, HCN3, HCRTR1, HDAC1, HDAC10, HDAC11, HDAC2, HDAC3, HDAC4, HDAC5, HDAC6, HDAC7, HDAC9, HDDC3, HDGF, HDGFL1, HDGFL2, HDGFL3, HDHD2, HDHD3, HDHD5, HDIP1,
HDLBP, HEATR3, HEATR4, HEATR5A, HEATR5B, HEBP1, HEBP2, HECA, HECTD1, HECTD2, HECTD3, HECTD4, HECW1, HECW2, HEG1, HELB, HELLS, HELT, HELZ, HELZ2, HEMK1, HEMK2, HENMT1, HEPACAM, HERC1,
HERC2, HERC3, HERC4, HERC5, HERC6, HERPUD1, HERPUD2, HES1, HES2, HES4, HES6, HEXA, HEXB, HEXD, HEXIM1, HEXIM2, HEY1, HEY2, HEYL, HFE, HGH1, HGS, HGSNAT, HHAT, HHATL,
HHEX, HHIP, HHIPL1, HIBADH, HIBCH, HIC1, HID1, HIF1A, HIF1AN, HIF3A, HIGD1A, HIGD2A, HIKESHI, HILPDA, HINFP, HINT1, HINT2, HINT3, HIP1, HIP1R, HIPK1, HIPK2, HIPK3, HIRA, HIRIP3,
HIVEP1, HIVEP2, HJURP, HK1, HK2, HK3, HLA-B, HLA-C, HLA-DMA, HLA-DPA1, HLA-DPB1, HLA-F, HLCS, HLF, HLTF, HLX, HM13, HMBOX1, HMBS, HMCES, HMCN1, HMCN2, HMG20A, HMG20B, HMGA1,
HMGA2, HMGB1, HMGB2, HMGB3, HMGCL, HMGCLL1, HMGCR, HMGCS1, HMGN1, HMGN2, HMGN3, HMGN4, HMGXB3, HMGXB4, HMMR, HMOX1, HMOX2, HMSD, HMX1, HMX2, HMX3, HNF1A, HNF4A, HNF4G, HNRNPA0,
HNRNPA1, HNRNPA2B1, HNRNPA3, HNRNPAB, HNRNPC, HNRNPD, HNRNPDL, HNRNPF, HNRNPH1, HNRNPH3, HNRNPK, HNRNPL, HNRNPLL, HNRNPM, HNRNPR, HNRNPU, HNRNPUL1, HOGA1, HOMER1, HOMER2, HOMER3, HOMEZ, HOOK1, HOOK2, HOOK3,
HOPX, HORMAD1, HORMAD2, HOXA1, HOXA10, HOXA11, HOXA13, HOXA3, HOXA4, HOXA5, HOXA6, HOXA7, HOXA9, HOXB1, HOXB2, HOXB3, HOXB5, HOXB6, HOXB7, HOXB8, HOXB9, HOXC10, HOXC4, HOXC6, HOXC8,
HOXC9, HOXD1, HOXD10, HOXD11, HOXD12, HOXD13, HOXD3, HOXD8, HOXD9, HP1BP3, HPCA, HPCAL1, HPCAL4, HPD, HPDL, HPF1, HPGD, HPN, HPRT1, HPS1, HPS3, HPS4, HPS5, HPSE, HR,
HRAS, HRC, HRH1, HRH3, HRK, HROB, HS1BP3, HS2ST1, HS3ST1, HS3ST2, HS3ST3A1, HS3ST3B1, HS3ST4, HS3ST5, HS3ST6, HS6ST1, HS6ST3, HSBP1, HSBP1L1, HSCB, HSD11B1L, HSD11B2, HSD17B1, HSD17B10, HSD17B12,
HSD17B14, HSD17B4, HSD17B6, HSD17B8, HSD3B7, HSDL1, HSDL2, HSF1, HSF2, HSF2BP, HSF4, HSF5, HSP90AA1, HSP90AB1, HSP90B1, HSPA12A, HSPA12B, HSPA13, HSPA14, HSPA1A, HSPA1B, HSPA1L, HSPA2, HSPA4, HSPA4L,
HSPA6, HSPA8, HSPA9, HSPB1, HSPB2-C11orf52, HSPB6, HSPB7, HSPB8, HSPB9, HSPBAP1, HSPBP1, HSPD1, HSPE1, HSPE1-MOB4, HSPG2, HSPH1, HTATIP2, HTATSF1, HTD2, HTR1B, HTR3A, HTR4, HTR5A, HTR6, HTR7,
HTRA1, HTRA2, HTRA3, HTRA4, HTT, HUNK, HUS1, HUS1B, HUWE1, HVCN1, HYAL1, HYAL2, HYAL3, HYCC2, HYDIN, HYI, HYKK, HYLS1, HYOU1, HYPK, IAH1, IARS1, IBA57, IBTK, ICA1,
ICA1L, ICAM1, ICAM3, ICAM5, ICE1, ICE2, ICMT, ID1, ID2, ID3, ID4, IDE, IDH1, IDH2, IDH3A, IDH3G, IDI1, IDNK, IDS, IDUA, IER2, IER5, IER5L, IFFO1, IFFO2,
IFI27, IFI27L1, IFI27L2, IFI30, IFIH1, IFIT5, IFITM10, IFITM3, IFITM5, IFNAR1, IFNAR2, IFNGR1, IFNGR2, IFNLR1, IFRD1, IFRD2, IFT122, IFT140, IFT172, IFT20, IFT22, IFT25, IFT27, IFT38, IFT43,
IFT46, IFT52, IFT54, IFT57, IFT70A, IFT70B, IFT74, IFT80, IFT81, IFT88, IGBP1, IGDCC3, IGDCC4, IGF1R, IGF2, IGF2BP1, IGF2BP2, IGF2BP3, IGF2R, IGFALS, IGFBP1, IGFBP2, IGFBP3, IGFBP4, IGFBP5,
IGFBP6, IGFBP7, IGFBPL1, IGFL4, IGFLR1, IGHD3-3, IGHJ1, IGHJ2, IGHJ3, IGHJ4, IGHJ5, IGHMBP2, IGLL1, IGLV11-55, IGSF11, IGSF22, IGSF3, IGSF8, IGSF9, IGSF9B, IHH, IHO1, IK, IKBIP, IKBKB,
IKBKE, IKBKG, IKZF1, IKZF2, IKZF3, IKZF4, IKZF5, IL10RA, IL10RB, IL11, IL11RA, IL12A, IL12B, IL12RB1, IL12RB2, IL13, IL13RA1, IL15, IL15RA, IL16, IL17B, IL17C, IL17D, IL17RA, IL17RB,
IL17RC, IL17RD, IL17RE, IL17REL, IL18R1, IL1R1, IL1RAP, IL20RA, IL21R, IL27RA, IL2RB, IL34, IL36R, IL40, IL4I1, IL4R, IL5, IL5RA, IL6, IL6R, IL6ST, ILDR1, ILDR2, ILF3, ILK,
ILKAP, ILRUN, IMMP1L, IMMP2L, IMMT, IMP3, IMP4, IMPA1, IMPA2, IMPACT, IMPDH1, IMPDH2, IMPG1, INAFM1, INAVA, INCA1, INCENP, ING1, ING2, ING3, ING5, INHBA, INHBB, INIP, INKA1,
INKA2, INMT, INMT-MINDY4, INO80, INO80B, INO80B-WBP1, INO80C, INO80E, INPP1, INPP4A, INPP4B, INPP5A, INPP5B, INPP5D, INPP5E, INPP5F, INPP5J, INPP5K, INPPL1, INS, INS-IGF2, INSC, INSIG1, INSIG2, INSL3,
INSL6, INSM1, INSM2, INSR, INSRR, INSYN1, INSYN2A, INTS1, INTS10, INTS11, INTS12, INTS13, INTS14, INTS15, INTS2, INTS3, INTS4, INTS5, INTS6, INTS7, INTS8, INTS9, INTU, INVS, IP6K1,
IP6K2, IPMK, IPO11, IPO13, IPO4, IPO5, IPO7, IPO8, IPO9, IPPK, IQANK1, IQCB1, IQCC, IQCE, IQCH, IQCK, IQCN, IQGAP1, IQGAP2, IQGAP3, IQSEC1, IQSEC2, IQSEC3, IQUB, IRAG1,
IRAK1, IRAK1BP1, IRAK2, IRAK3, IRAK4, IREB2, IRF1, IRF2, IRF2BP1, IRF2BP2, IRF2BPL, IRF3, IRF4, IRF5, IRF6, IRF7, IRF8, IRF9, IRGM, IRGQ, IRS1, IRS2, IRS4, IRX3, IRX4,
IRX5, IRX6, ISCA1, ISCA2, ISCU, ISG15, ISG20, ISG20L2, ISL1, ISL2, ISLR2, ISM1, ISM2, ISOC1, ISOC2, IST1, ISY1, ISYNA1, ITCH, ITFG1, ITFG2, ITGA11, ITGA2, ITGA2B, ITGA3,
ITGA4, ITGA5, ITGA6, ITGA7, ITGA9, ITGAE, ITGAV, ITGB1, ITGB1BP1, ITGB2, ITGB3, ITGB3BP, ITGB4, ITGB5, ITGB6, ITGB7, ITGB8, ITGBL1, ITIH1, ITIH4, ITIH5, ITIH6, ITK, ITLN1, ITM2A,
ITM2B, ITM2C, ITPA, ITPK1, ITPKA, ITPKB, ITPKC, ITPR1, ITPR2, ITPR3, ITPRID1, ITPRID2, ITPRIP, ITPRIPL1, ITPRIPL2, ITSN1, ITSN2, IVD, IVNS1ABP, IZUMO1, IZUMO2, IZUMO4, JADE1, JADE2, JADE3,
JAG1, JAG2, JAGN1, JAK1, JAK2, JAK3, JAKMIP3, JAM2, JAM3, JARID2, JAZF1, JCAD, JDP2, JHY, JKAMP, JMJD1C, JMJD4, JMJD6, JMJD7, JMJD8, JMY, JOSD1, JOSD2, JPH1, JPH3,
JPH4, JPT1, JPT2, JRK, JRKL, JSRP1, JTB, JUN, JUNB, JUND, JUP, KALRN, KANK1, KANK2, KANK3, KANK4, KANSL1, KANSL1L, KANSL2, KANSL3, KANTR, KARS1, KASH5, KAT14, KAT2A,
KAT2B, KAT5, KAT6A, KAT6B, KAT7, KAT8, KATNA1, KATNAL1, KATNAL2, KATNB1, KATNBL1, KATNIP, KAZALD1, KAZN, KBTBD11, KBTBD12, KBTBD13, KBTBD2, KBTBD3, KBTBD4, KBTBD6, KBTBD7, KBTBD8, KCMF1, KCNA1,
KCNA2, KCNA3, KCNA4, KCNA6, KCNAB1, KCNAB2, KCNAB3, KCNB1, KCNB2, KCNC1, KCNC2, KCNC3, KCNC4, KCND1, KCND2, KCND3, KCNE3, KCNE5, KCNG1, KCNG2, KCNG3, KCNH1, KCNH2, KCNH3, KCNH4,
KCNH5, KCNH6, KCNH7, KCNH8, KCNIP1, KCNIP2, KCNIP3, KCNIP4, KCNJ10, KCNJ11, KCNJ15, KCNJ2, KCNJ3, KCNJ4, KCNJ5, KCNJ5-AS1, KCNJ6, KCNJ8, KCNJ9, KCNK1, KCNK10, KCNK12, KCNK13, KCNK15, KCNK16,
KCNK17, KCNK2, KCNK3, KCNK4, KCNK5, KCNK6, KCNK7, KCNK9, KCNMA1, KCNMB4, KCNN1, KCNN2, KCNN3, KCNN4, KCNQ1, KCNQ2, KCNQ3, KCNQ4, KCNQ5, KCNS1, KCNS2, KCNS3, KCNT1, KCNT2, KCNV1,
KCP, KCTD1, KCTD10, KCTD11, KCTD12, KCTD13, KCTD14, KCTD15, KCTD16, KCTD17, KCTD18, KCTD19, KCTD2, KCTD20, KCTD21, KCTD3, KCTD5, KCTD6, KCTD7, KCTD8, KCTD9, KDELR1, KDELR2, KDELR3, KDF1,
KDM1A, KDM1B, KDM2A, KDM2B, KDM3A, KDM3B, KDM4A, KDM4B, KDM4C, KDM4D, KDM5A, KDM5B, KDM5C, KDM6A, KDM6B, KDM7A, KDM8, KDR, KDSR, KEAP1, KGD4, KHDC1, KHDC4, KHDRBS1, KHDRBS2,
KHDRBS3, KHK, KHNYN, KHSRP, KIAA0040, KIAA0232, KIAA0319, KIAA0319L, KIAA0513, KIAA0586, KIAA0753, KIAA0825, KIAA0930, KIAA1143, KIAA1191, KIAA1210, KIAA1217, KIAA1328, KIAA1549, KIAA1586, KIAA1614, KIAA1671, KIAA1755, KIAA1958, KIAA2013,
KICS2, KIDINS220, KIF11, KIF12, KIF13A, KIF13B, KIF14, KIF15, KIF16B, KIF17, KIF18A, KIF18B, KIF19, KIF1A, KIF1B, KIF1C, KIF20B, KIF21A, KIF21B, KIF22, KIF23, KIF25, KIF26A, KIF26B, KIF27,
KIF2A, KIF2C, KIF3A, KIF3B, KIF3C, KIF4A, KIF4B, KIF5A, KIF5B, KIF6, KIF7, KIF9, KIFAP3, KIFBP, KIFC1, KIFC2, KIFC3, KIN, KIRREL1, KIRREL2, KIRREL3, KISS1R, KIT, KITLG, KIZ,
KL, KLC1, KLC2, KLC3, KLC4, KLF10, KLF11, KLF13, KLF14, KLF15, KLF16, KLF17, KLF2, KLF3, KLF4, KLF5, KLF6, KLF7, KLF8, KLHDC1, KLHDC10, KLHDC2, KLHDC3, KLHDC4, KLHDC7B,
KLHDC8A, KLHDC8B, KLHDC9, KLHL11, KLHL12, KLHL13, KLHL14, KLHL17, KLHL18, KLHL2, KLHL20, KLHL21, KLHL22, KLHL23, KLHL24, KLHL25, KLHL26, KLHL27, KLHL28, KLHL29, KLHL31, KLHL32, KLHL35, KLHL36, KLHL42,
KLHL5, KLHL7, KLHL8, KLHL9, KLK1, KLK10, KLK11, KLK13, KLK15, KLK2, KLK4, KLK6, KLK7, KLK8, KLLN, KLRD1, KLRG1, KLRG2, KMT2A, KMT2B, KMT2C, KMT2D, KMT2E, KMT5A, KMT5B,
KMT5C, KNCN, KNOP1, KNSTRN, KNTC1, KPNA1, KPNA2, KPNA4, KPNA5, KPNB1, KPTN, KRABD1, KRABD2, KRABD3, KRABD4, KRAS, KRCC1, KREMEN1, KREMEN2, KRI1, KRIT1, KRT10, KRT10-AS1, KRT13, KRT15,
KRT17, KRT18, KRT23, KRT31, KRT32, KRT36, KRT5, KRT7, KRT72, KRT78, KRT79, KRT8, KRT80, KRT81, KRT86, KRT9, KRTAP10-1, KRTAP10-12, KRTAP10-5, KRTAP10-6, KRTAP12-3, KRTAP17-1, KRTAP4-9, KRTAP5-1, KRTAP5-11,
KRTAP5-2, KRTAP5-5, KRTCAP2, KRTCAP3, KRTDAP, KSR1, KSR2, KTN1, KXD1, KY, KYAT1, KYAT3, L1CAM, L2HGDH, L3HYPDH, L3MBTL1, L3MBTL2, L3MBTL3, L3MBTL4, LACC1, LACTB, LACTB2, LAD1, LAGE3, LAMA1,
LAMA2, LAMA3, LAMA5, LAMB1, LAMB2, LAMB3, LAMC1, LAMC2, LAMC3, LAMP1, LAMP3, LAMTOR1, LAMTOR2, LAMTOR3, LAMTOR4, LAMTOR5, LANCL2, LANCL3, LAP3, LAPTM4A, LAPTM4B, LAPTM5, LARGE1, LARGE2, LARP1,
LARP1B, LARP4, LARP4B, LARP6, LARP7, LARS2, LASP1, LAT, LAT2, LATS1, LATS2, LAYN, LBH, LBHD1, LBHD2, LBR, LBX1, LBX2, LCA5, LCA5L, LCAT, LCE3A, LCK, LCLAT1, LCMT1,
LCN10, LCN12, LCN15, LCN2, LCN6, LCN8, LCOR, LCORL, LCP1, LDAF1, LDAH, LDB1, LDB3, LDHA, LDHAL6A, LDHAL6B, LDHB, LDHC, LDLR, LDLRAD1, LDLRAD3, LDLRAD4, LDLRAP1, LDOC1, LEF1,
LEFTY1, LEFTY2, LEKR1, LEMD1, LEMD2, LEMD3, LENG8, LEP, LEPR, LEPROT, LEPROTL1, LETM1, LETM2, LETMD1, LFNG, LGALS1, LGALS2, LGALS3, LGALS3BP, LGALS4, LGALS8, LGALS9, LGALS9C, LGALSL, LGI2,
LGI3, LGI4, LGMN, LGR4, LGR5, LGR6, LHB, LHCGR, LHFPL1, LHFPL2, LHFPL3, LHFPL4, LHFPL5, LHFPL6, LHPP, LHX1, LHX2, LHX3, LHX4, LHX5, LHX6, LHX9, LIAS, LIAT1, LIFR,
LIG1, LIG3, LIG4, LILRB1, LILRB3, LILRB4, LIMA1, LIMCH1, LIMD1, LIMD2, LIME1, LIMK1, LIMK2, LIMS1, LIMS2, LIN28B, LIN37, LIN52, LIN54, LIN7A, LIN7B, LIN7C, LIN9, LINC02693, LINC02881,
LINC02898, LINC02914, LINC03040, LINGO1, LINS1, LIPA, LIPC, LIPE, LIPG, LIPH, LIPT1, LIPT2, LITAF, LIX1L, LLGL1, LLGL2, LMAN1, LMAN1L, LMAN2, LMBR1, LMBR1L, LMBRD1, LMBRD2, LMCD1, LMF1,
LMF2, LMLN, LMNA, LMNB1, LMNB2, LMNTD2, LMO1, LMO2, LMO4, LMO7, LMOD1, LMTK1, LMTK2, LMTK3, LMX1A, LMX1B, LNP1, LNPEP, LNPK, LNX2, LOC101059915, LOC102724159, LOC400499, LOC730098, LONP1,
LONP2, LONRF1, LONRF3, LOX, LOXL1, LOXL2, LOXL3, LOXL4, LPAR1, LPAR2, LPAR3, LPAR5, LPCAT1, LPCAT3, LPCAT4, LPGAT1, LPIN1, LPIN2, LPIN3, LPP, LRAT, LRATD1, LRATD2, LRBA, LRCH1,
LRCH3, LRCH4, LRCOL1, LRFN1, LRFN2, LRFN3, LRFN4, LRFN5, LRIF1, LRIG1, LRIG2, LRIG3, LRIT1, LRMDA, LRP1, LRP10, LRP11, LRP12, LRP2, LRP2BP, LRP3, LRP4, LRP5, LRP5L, LRP6,
LRP8, LRPAP1, LRPPRC, LRR1, LRRC1, LRRC10B, LRRC14, LRRC15, LRRC2, LRRC20, LRRC23, LRRC24, LRRC25, LRRC27, LRRC28, LRRC3, LRRC32, LRRC34, LRRC36, LRRC37A3, LRRC37B, LRRC3B, LRRC4, LRRC40, LRRC41,
LRRC42, LRRC43, LRRC45, LRRC46, LRRC47, LRRC49, LRRC4B, LRRC4C, LRRC56, LRRC57, LRRC59, LRRC61, LRRC63, LRRC7, LRRC71, LRRC72, LRRC73, LRRC74B, LRRC75A, LRRC75B, LRRC8A, LRRC8B, LRRC8C, LRRC8D, LRRC8E,
LRRC9, LRRCC1, LRRD1, LRRFIP1, LRRFIP2, LRRIQ3, LRRK1, LRRK2, LRRN1, LRRN2, LRRTM1, LRSAM1, LRTM2, LRTOMT, LRWD1, LSAMP, LSG1, LSM1, LSM10, LSM11, LSM12, LSM14A, LSM14B, LSM2, LSM3,
LSM4, LSM5, LSM6, LSM7, LSP1, LSR, LSS, LST1, LTA, LTAP1, LTB4R, LTBP1, LTBP2, LTBP3, LTBP4, LTBR, LTC4S, LTF, LTN1, LTO1, LTV1, LUC7L, LUC7L2, LUC7L3, LURAP1,
LUZP1, LUZP2, LY6D, LY6E, LY6G5C, LY6G6D, LY6H, LY6K, LY6L, LY75, LYAR, LYL1, LYN, LYNX1, LYPD1, LYPD2, LYPD3, LYPD4, LYPD5, LYPD6, LYPD6B, LYPLA1, LYPLA2, LYPLAL1, LYRM1,
LYRM2, LYRM4, LYRM9, LYSET, LYSMD2, LYSMD3, LYSMD4, LYST, LZIC, LZTFL1, LZTR1, LZTS1, LZTS2, LZTS3, M1AP, M6PR, MAB21L4, MACF1, MACIR, MACO1, MACROD1, MACROD2, MACROH2A1, MACROH2A2, MAD1L1,
MAD2L1, MAD2L1BP, MAD2L2, MADCAM1, MADD, MAEA, MAEL, MAF, MAF1, MAFA, MAFB, MAFF, MAFG, MAFK, MAG, MAGEA11, MAGEA4, MAGEB1, MAGEB10, MAGED2, MAGEE1, MAGEF1, MAGI1, MAGI2, MAGI3,
MAGIX, MAGOH, MAGOHB, MAIP1, MAJIN, MAK, MAK16, MAL, MAL2, MALL, MALRD1, MALSU1, MALT1, MAMDC4, MAML1, MAML2, MAML3, MAMLD1, MAMSTR, MAN1A1, MAN1A2, MAN1B1, MAN1C1, MAN2A1, MAN2A2,
MAN2B1, MAN2B2, MAN2C1, MANBA, MANBAL, MANEA, MANEAL, MANF, MANSC1, MAOA, MAOB, MAP1A, MAP1B, MAP1LC3A, MAP1LC3B, MAP1S, MAP2, MAP2K1, MAP2K2, MAP2K3, MAP2K4, MAP2K5, MAP2K7, MAP3K1, MAP3K10,
MAP3K11, MAP3K12, MAP3K13, MAP3K14, MAP3K15, MAP3K20, MAP3K21, MAP3K3, MAP3K4, MAP3K5, MAP3K6, MAP3K7, MAP3K7CL, MAP3K8, MAP3K9, MAP4, MAP4K1, MAP4K2, MAP4K3, MAP4K4, MAP4K5, MAP6, MAP6D1, MAP7D1, MAP7D2,
MAP7D3, MAPDA, MAPK1, MAPK10, MAPK11, MAPK12, MAPK13, MAPK14, MAPK15, MAPK1IP1L, MAPK3, MAPK4, MAPK6, MAPK7, MAPK8, MAPK8IP1, MAPK8IP2, MAPK8IP3, MAPK9, MAPKAP1, MAPKAPK2, MAPKAPK3, MAPKAPK5, MAPKBP1, MAPRE1,
MAPRE2, MAPRE3, MAPT, MARCHF1, MARCHF10, MARCHF11, MARCHF2, MARCHF3, MARCHF4, MARCHF5, MARCHF6, MARCHF7, MARCHF8, MARCHF9, MARCKS, MARCKSL1, MARF1, MARK1, MARK2, MARK3, MARK4, MARS1, MARS2, MARVELD1, MARVELD2,
MARVELD3, MASP2, MAST1, MAST2, MAST3, MAST4, MASTL, MAT2A, MAT2B, MATCAP1, MATCAP2, MATK, MATN1, MATN2, MATN3, MATN4, MATR3, MAU2, MAVS, MAX, MAZ, MB, MBD1, MBD2, MBD3,
MBD3L1, MBD4, MBD5, MBD6, MBIP, MBLAC1, MBLAC2, MBNL1, MBNL3, MBOAT1, MBOAT2, MBOAT7, MBP, MBTD1, MBTPS1, MBTPS2, MC1R, MC5R, MCAM, MCAT, MCC, MCCC1, MCCC2, MCEE, MCF2,
MCF2L, MCF2L2, MCFD2, MCHR1, MCIDAS, MCL1, MCM10, MCM2, MCM3AP, MCM4, MCM5, MCM7, MCM8, MCM9, MCMBP, MCMDC2, MCOLN1, MCOLN2, MCOLN3, MCPH1, MCRIP1, MCRIP2, MCRS1, MCTP1, MCTP2,
MCU, MCUB, MCUR1, MDC1, MDFI, MDFIC, MDGA1, MDGA2, MDH1, MDH1B, MDH2, MDK, MDM2, MDM4, MDN1, MDP1, MDS2, ME1, ME2, ME3, MEA1, MEAF6, MEAK7, MECP2, MECR,
MED10, MED11, MED12, MED12L, MED13, MED13L, MED14, MED15, MED16, MED17, MED20, MED21, MED22, MED23, MED24, MED25, MED26, MED27, MED29, MED30, MED31, MED4, MED6, MED8, MED9,
MEDAG, MEF2A, MEF2B, MEF2C, MEF2D, MEGF10, MEGF11, MEGF6, MEGF8, MEGF9, MEIG1, MEIKIN, MEIOB, MEIOC, MEIOSIN, MEIS1, MEIS2, MEIS3, MELK, MELTF, MEMO1, MEN1, MEOX2, MEPCE, MERTK,
MESD, MESP1, MEST, MET, METAP1, METAP1D, METAP2, METRN, METRNL, METTL1, METTL13, METTL15, METTL17, METTL21A, METTL22, METTL23, METTL24, METTL25, METTL25B, METTL26, METTL27, METTL2A, METTL2B, METTL3, METTL4,
METTL5, METTL6, METTL8, METTL9, MEX3A, MEX3B, MEX3C, MEX3D, MFAP2, MFAP3, MFAP3L, MFF, MFGE8, MFHAS1, MFN1, MFN2, MFNG, MFSD1, MFSD11, MFSD12, MFSD2A, MFSD2B, MFSD6, MFSD6L, MFSD8,
MGA, MGAT1, MGAT2, MGAT3, MGAT4A, MGAT4B, MGAT4C, MGAT4D, MGAT5B, MGLL, MGME1, MGMT, MGRN1, MGST1, MGST3, MIA2, MIA3, MIB1, MIB2, MICAL1, MICAL2, MICAL3, MICALL1, MICALL2, MICB,
MICOS13, MICU1, MICU2, MICU3, MID1IP1, MID2, MIDEAS, MIDN, MIEF1, MIEF2, MIEN1, MIER1, MIER2, MIER3, MIF, MIF4GD, MIGA1, MIGA2, MIIP, MIMS1, MIMS2, MINAR1, MINDY1, MINDY2, MINDY4,
MINK1, MINPP1, MIOS, MIPEP, MIPOL1, MIR1915HG, MIR9-1HG, MIS12, MIS18A, MIS18BP1, MISFA, MISO1, MISP, MISP3, MITD1, MITF, MIX23, MKI67, MKKS, MKLN1, MKNK1, MKNK2, MKRN1, MKRN2, MKRN3,
MKS1, MKX, MLC1, MLEC, MLF1, MLF2, MLH1, MLH3, MLLT1, MLLT10, MLLT3, MLLT6, MLNR, MLPH, MLST8, MLX, MLXIP, MLXIPL, MLYCD, MMAA, MMAB, MMADHC, MMD, MMD2, MME,
MMEL1, MMGT1, MMP11, MMP14, MMP15, MMP16, MMP17, MMP2, MMP21, MMP23B, MMP24, MMP24OS, MMP25, MMP28, MMRN2, MMS19, MMS22L, MMUT, MN1, MND1, MNMIP1, MNS1, MNT, MNX1, MOAP1,
MOB1A, MOB1B, MOB2, MOB3A, MOB3B, MOB3C, MOB4, MOBP, MOCOS, MOCS1, MOCS2, MOCS3, MOGAT1, MOGAT2, MOGAT3, MOK, MON1A, MON1B, MON2, MORC1, MORC2, MORC3, MORC4, MORF4L1, MORF4L2,
MORN1, MORN2, MORN3, MORN4, MORN5, MOSMO, MOSPD1, MOSPD2, MOSPD3, MOV10L1, MOXD1, MPC1, MPC1L, MPC2, MPDU1, MPDZ, MPG, MPHOSPH10, MPHOSPH6, MPHOSPH8, MPHOSPH9, MPI, MPL, MPLKIP, MPND,
MPO, MPP1, MPP2, MPP3, MPPE1, MPPED2, MPRIP, MPST, MPV17, MPV17L, MPV17L2, MPZL1, MRAP, MRAP2, MRAS, MRC2, MRE11, MRFAP1, MRFAP1L1, MRGBP, MRGPRE, MRGPRF, MRI1, MRLN, MRM1,
MRM2, MRM3, MRNIP, MRO, MROH1, MROH2A, MROH5, MROH6, MROH8, MRPL10, MRPL11, MRPL12, MRPL14, MRPL15, MRPL16, MRPL17, MRPL18, MRPL19, MRPL2, MRPL20, MRPL21, MRPL22, MRPL24, MRPL27, MRPL28
